LOCATE Curated Protein Localization Annotations
Organism: Homo sapiens
Source: Harmonizome
Subcellular localization of proteins from low-throughput or high-throughput protein localization assays

BET1, CLN8, GBF1, LMAN1, RAB6B (endoplasmic reticulum-golgi intermediate compartment; A complex system of membrane-bounded compartments located between endoplasmic reticulum (ER) and the Golgi complex, with a distinctive membrane protein composition; involved in ER-to-Golgi transport. (Gene Ontology, GO_0005793))
DNAJC5, KCNC3, OPRK1 (transport vesicle; Any of the vesicles of the constitutive secretory pathway, which carry cargo from the endoplasmic reticulum to the Golgi, between Golgi cisternae, or to destinations within or outside the cell. (Gene Ontology, GO_0030133))
NSDHL (lipid particle; An intracellular non-membrane-bounded organelle comprising a matrix of coalesced lipids surrounded by a phospholipid monolayer. May include associated proteins. (Gene Ontology, GO_0005811))
